# skeletal muscle acetylcholine-gated channel clustering (GO:0071340)

Organism: Mus musculus
Source: miEAA, GO Annotations indirect mature

microRNAs (16):
- mmu-miR-1195
- mmu-miR-19b-3p
- mmu-miR-301b-3p
- mmu-miR-3089-5p
- mmu-miR-340-5p
- mmu-miR-34b-5p
- mmu-miR-466f-3p
- mmu-miR-466q
- mmu-miR-467f
- mmu-miR-541-5p
- mmu-miR-544-5p
- mmu-miR-546
- mmu-miR-6365
- mmu-miR-669c-3p
- mmu-miR-7073-3p
- mmu-miR-713
